GO term: positive regulation of NAD(P)H oxidase activity
Species: Mus musculus
Database: Gene Ontology annotations
Description: Any process that activates or increases the activity of the enzyme NAD(P)H oxidase.
Identifier: GO:0033864
Synonyms: up regulation of NAD(P)H oxidase activity; up-regulation of NAD(P)H oxidase activity; upregulation of NAD(P)H oxidase activity
Parent terms: is a positive regulation of oxidoreductase activity
Aspect: biological process
Evidence codes: IGI genetic interaction; IMP mutant phenotype; ISO sequence orthology

Genes annotated directly (2):
- Park7 (Parkinson disease (autosomal recessive, early onset) 7): involved in, IMP PMID:26021615
- Rfk (riboflavin kinase): acts upstream of or within, IGI with Tnf PMID:19641494; ISO

Genes annotated directly: involved in, ISO (4):
- Cyba (cytochrome b-245, alpha polypeptide)
- Gnai2 (G protein subunit alpha i2)
- Gnai3 (G protein subunit alpha i3)
- Il13 (interleukin 13)
